Set: regulation of locomotor rhythm
Species: Danio rerio
Database: FishEnrichr library Phenotype GeneRIF Predicted zscore
Set type: genes predicted for the term from their co-expression with genes already linked to it

Genes (67):
sst1.1, guca1ab.1, per2, kcnip3b, bhlhe40, otx1, tgfb1a, rbp3, col1a2, daam1a, nsfa, opn1lw1, gja10b, pth1a, guca1c, lhx9, tnni1a, upk3b, sema6a, six7, prnpa, ifng1r, rhol, zic3, aicda,
opn4.1, celf2, nrp2b, msi2b, bmb, fscn1a, prox1a, nlk2, hsp90aa1.2, frem2b, hs3st3l, cyp19a1a, spon1b, csnk1db, zap70, ctnnb1, tgfbi, adcyap1b, hsp70.3, rtn4r, slit1a, tlr3, ip6k2a, fgf5, gatd3l,
stmn4, grip2a, gnb5b, gpr151, elovl4b, pth4, ndrg1b, gnb1a, rho, rxfp1, slit2, gas2l3, kif5aa, dazl, agrn, nr4a3, adarb1a
